HP_HETEROTROPIA
Homo sapiens, MSigDB 2026.2.Hs, Human Phenotype Ontology

Heterotropia. Manifest deviation of the visual axes not controlled by fusion. [https://orcid.org/0000-0003-0986-4123]

Exact source: HP:0032012

Members (303):
PRPH2 DLK1 LGI4 TUBA1A DPP6 UFSP2 TMEM67 MPLKIP SLC38A8 SREBF1 TENM3 CRB1 CBS SOST GNB2 GALC ALG2 GNA14 CYB5R3 FASTKD5 COL25A1 RNU5B-1 PTRH2 DPM1 RNF113A
DPAGT1 CDKL5 COL4A1 ALDH3A2 COL11A1 PIK3R1 FGFR3 ATIC FGFR2 PWAR1 PIDD1 CACNA1A PHGDH UNC80 ARPC4 COG8 SLC6A8 CHMP1A SCN2A COL6A2 GTF3C3 KDM1A AHCY UNC13A FGF10
BLOC1S3 SYT1 TRIT1 COL8A2 PHOX2A ARHGAP31 NHEJ1 ACADSB AIMP1 LMNB1 KCNJ13 MBD5 TMEM216 DBR1 PEX5 PUF60 GRM1 SLC17A5 VRK1 CLP1 MT-TL2 SIAH1 MRPS34 CARS1 EXOSC5
MYF5 ARID2 NAV3 OTX2 PMM2 WSB2 NCDN GALNT2 GTF2E2 HERC2 H4C5 CDC42 ABCC9 AHDC1 LRP5 SPATA7 RPL10 TMEM231 KDM2B OCA2 TUBB3 IARS2 PIGY MC1R RNU6ATAC
THAP11 CYB5A WARS2 PCDHGC4 SLC25A46 CHD8 COL6A1 TTI1 CAMK2B PYROXD1 PGM2L1 DNMBP CRIPT PORCN RTL1 ALMS1 FDXR COL4A2 SOBP PDE6D POLG USP7 MPDZ POU4F1 GLRB
CHST3 LRPPRC FZD4 RRAS2 AGTPBP1 GTF2H5 ANTXR1 MAU2 NTNG2 CLCN6 TGFBR2 PPFIA3 HOXB1 PYCR2 ANKH KIAA0753 ZEB1 HNRNPH2 WDR11 HPS3 MKRN3 CACNA1F EMC1 NPAP1 WT1
PPP2R5C TCTN3 KIF7 NEUROD2 ROBO3 THOC2 PAX6 UFC1 GBA1 EXOSC8 SON ZEB2 PRPS1 TARS1 PIGL PIGO FBXO28 TYR PIGT KDM6B NALCN COL12A1 SLC35A2 PPP2R5D FBXW11
IRF2BPL POLRMT AARS1 TBCK MEG3 POLA1 LRRC7 KAT6A FBN1 HUWE1 POGZ VSX1 HPDL SLC1A3 SCO2 NSD1 SMAD3 TRPM3 NMNAT1 RNASEH1 PRR12 OVOL2 BCORL1 ATRX PTPMT1
MED16 ITPR1 EBP EXOSC9 SOX5 EXOSC3 TGFBR1 ADNP PRKAR1B LAGE3 ADAT3 NR2F1 RRM2B SPOUT1 MADD EIF4A2 PPP1R21 CRELD1 LMBRD2 ZSWIM6 SLC32A1 FAM149B1 GRID2 RNF2 HADHA
CLCN3 OFD1 SLC2A1 SNORD115-1 SNORD116-1 RERE UBR5 DYRK1A HMGB3 LYRM7 GNB1 RP1L1 CDC42BPB CABP4 AHR KIDINS220 BCOR TOPORS INPP4A B3GAT3 TBC1D23 ATAD3A ZC4H2 ERCC2 AP1G1
MSL2 TBX1 ADARB1 TAF2 PURA KIF21A PIGN LCA5 LIM2 LRAT H4C11 PIGV ADGRG1 UBE3A MED12 COL6A3 PDE4D ADD3 PGAP3 NEXMIF SEC23A RPE65 LRMDA TUBB2B SLC12A6
MYOD1 ALG9 MAGEL2 ERCC3 NONO PIGW SALL2 ATOH7 PWRN1 EFNB1 RORA UBAP2L ATP1A2 FRMD5 EXOC8 RHOBTB2 GRHL2 FAM177A1 NGLY1 CPLANE1 AMMECR1 KCNMA1 RPGRIP1 TRA2B PGAP2
DDOST ATP1A3 KAT8
